Structure: rest of afferent arteriole
Species: Mus musculus
Database: Alliance of Genome Resources curated wild-type expression
Identifier: EMAPA:28272
Parent terms: part of afferent arteriole of mature renal corpuscle
Aspect: anatomical structure

Genes expressed here (5):
- Actc1 (actin, alpha, cardiac muscle 1): (TS28, RNA in situ)
- Akr1b7 (aldo-keto reductase family 1, member B7): (TS26, RNA in situ)
- Depp1 (DEPP1 autophagy regulator): (TS26, RNA in situ)
- Ptp4a3 (protein tyrosine phosphatase 4a3): (TS26, RNA in situ); (TS28, RNA in situ)
- Ren1 (renin 1 structural): (TS26, RNA in situ)
